Gene set: BL2594 (PIAS2)
Species: Homo sapiens
Database: Harmonizome dataset NURSA Protein Complexes
Set type: protein complex
Association: protein-protein complex associations by identification of protein in complex recovered using IP-MS
Measurement: protein complex by immuno-precipitation followed by mass spectrometry

Genes (132):
ELAVL1 SRP14 CLNS1A EIF2S1 KARS1 TCOF1 PGK2 GARS1 PPIB RPL11 YWHAE HNRNPK PGAM1 TUBB6 EEF1D EZR DDX17 SOD1 ACTL6A KATNAL2 EIF4A2 DARS1 NUMA1 NPM1 HSPA1B
API5 SF3B3 TAGLN2 HSPA8 TKT CCT5 PRDX1 DDX5 PHGDH PEBP1 PSMD14 TPR CFL2 RCC1 UBA1 PFN1 EXOSC2 FUBP3 FLNA ACTG2 HNRNPD CALR PDE10A MAD1L1 IQGAP1
TARDBP FASN LYZ B3GLCT HSPA2 PARP1 EEF2 TUBB4B EEF1A1 SFPQ HRNR MAP4K4 PKM LMNA CRADD C4B TUBA1C TOP2B NUCLEOLIN RBBP7 SF3A1 HSP90AB1 ST13 TOP2A PCBP1
ALDOA RFC2 FTH1 TRIM28 TUBB2A TUBB KHSRP SMURF1 HSPA6 VPS13B NACA PCBP2 GLDC EXOSC9 CDC5L RTN4 SUMO2 DDB1 NDRG1 STIP1 DCD FUBP1 PLIN3 TPI1 RUVBL1
GPI HSP90B1 NUDC CLTC PSMB5 VPS35 LDHB LDHA HSPA5 HNRNPU VIM TUBA3E ANXA1 TPM3 HSPA1L EPRS1 GAPDH ANXA2 ALYREF DDX39A PA2G4 QKI HSP90AA1 GTF2I MKI67
EEF1A2 ENO1 PDIA6 ACTG1 UBA52 YWHAZ EEF1G
